piRNA binding
Caenorhabditis elegans, Gene Ontology annotations

Binding to a piRNA, a Piwi-associated RNA, a 24- to 30-nucleotide RNA derived from repeat or complex DNA sequence elements and processed by a Dicer-independent mechanism.

Identifier: GO:0034584
Synonyms: Piwi-associated RNA binding
Parent terms: is a regulatory RNA binding
Aspect: molecular function
Evidence codes: IBA biological aspect of ancestor; IEA electronic annotation

Genes annotated directly (1):
- prg-1 (Piwi-like protein 1): enables, IBA; IEA
